GO term: larval somatic muscle development
Species: Caenorhabditis elegans
Database: Gene Ontology annotations
Description: The process whose specific outcome is the progression of the larval somatic muscle over time, from its formation to the mature structure.
Identifier: GO:0007526
Parent terms: is a somatic muscle development; part of larval development
Aspect: biological process
Evidence codes: IMP mutant phenotype

Genes annotated directly (1):
- mup-2 (Troponin T): involved in, IMP PMID:8601585
